Organism: Rattus norvegicus
Source: miEAA, GO Annotations indirect mature

microRNAs (2):
rno-miR-1-3p, rno-miR-26a-5p

microRNA set: dendritic growth cone (GO:0044294)
